Organism: Rattus norvegicus
Source: miEAA, GO Annotations indirect mature

microRNAs (1):
- rno-miR-34a-5p

microRNA set: regulation of interleukin-6 production (GO:0032675)
